Organism: Mus musculus
Source: TFLink, small- and large-scale evidence

Targets (6):
- Dnmt1 (DNA methyltransferase 1)
- Selenow (selenoprotein W)
- Mt1 (metallothionein 1)
- Pgf (placental growth factor)
- Ep300 (E1A binding protein p300)
- Slc39a10 (solute carrier family 39 (zinc transporter), member 10)

Transcription factor: Mtf1 (metal response element binding transcription factor 1)
